# mitochondrial neurodevelopmental disorder with abnormal movements and lactic acidosis, with or without seizures

Organism: Xenopus tropicalis
Source: Alliance of Genome Resources disease annotations
Evidence codes: IEA electronic annotation

An autosomal recessive intellectual developmental disorder characterized by delayed psychomotor development, intellectual disability, and abnormal motor function, including hypotonia, dystonia, ataxia, and spasticity that has material basis in homozygous or compound heterozygous mutation in the WARS2 gene on chromosome 1p12.

Associated genes (1):
- wars2 (tryptophanyl tRNA synthetase 2, mitochondrial): implicated via orthology, IEA based on WARS2 (Hsa)

Identifier: DOID:0070751
Synonyms: mitochondrial neurodevelopmental disorder with abnormal movements and lactic acidosis and with or without seizures; NEMMLAS; NEURODEVELOPMENTAL DISORDER, MITOCHONDRIAL, WITH ABNORMAL MOVEMENTS AND LACTIC ACIDOSIS, WITH OR WITHOUT SEIZURES
Parent terms: is a autosomal recessive intellectual developmental disorder
